LHX5 (LIM homeobox 5)
Homo sapiens, ChEA3 tissue library, osteoblast

Content: genes co-expressed with the factor in samples of this tissue

Co-expressed genes (300):
SPRR2G, RP11-419M24.1, RP11-368M16.7, RP11-491H9.3, RP11-986E7.2, RAB42P1, HMGN2P39, RP5-1012F16.2, VCX2, SMIM11P1, OR4S1, RP11-501M7.1, PSMA6P4, RP1-228H13.2, HMGB1P46, RP11-42O15.2, RP11-807H22.5, RP11-274J15.2, RP11-411G2.1, RP11-546B8.6, USP17L14P, TRAV31, IL22, RP11-454P7.1, KRTAP9-9,
SPTLC1P4, HCRTR2, RPS3AP3, MEI1, PA2G4P3, ZNF646P1, OR10A5, RP11-72K17.1, RP11-438P9.1, RPL7P19, DBX2, TRIM64, RP3-474G15.1, LRRC53, RP11-342M1.6, TRAJ18, GLULP3, RP11-54I5.1, AL357140.1, HEATR9, VPS26AP1, DSPP, PNMA5, BP-2168N6.3, DNAJC8P1,
FGFBP1, AC007204.3, SLN, AC005019.2, RPL31P2, TGIF2LX, MTND5P10, RNF5P1, RPL7P58, RFPL4B, MTCO2P15, H2AC10P, NPM1P2, HNRNPA1P57, OR55B1P, RP4-591B8.2, RP11-459A10.1, RP11-1006G14.3, HNRNPA3P8, LRRC10B, PENK, CTAGE6, SMOC1, NDUFB8P1, CDY1,
CYCSP45, RP11-441M10.1, RP11-574M7.2, BTG1P1, RP11-321A17.3, TSKU, LCN1, RPL23AP47, LAMC2, CRLF1, AC008694.3, LLPHP1, RP11-686N4.1, TSPY2, CTB-60B18.22, SDAD1P4, CALM2P1, LRRC74A, EIF4A1P12, AC008268.2, WFIKKN1, RP11-432I13.6, LCE3D, TRAJ19, CASKIN1,
RP11-182N22.7, SLAMF9, ISM2, GJC2, ART2P, IL33, DLX4, ZBTB12BP, KRTAP12-4, LRRC30, MRPS11P1, KISS1R, SRD5A3, AADACL2, GABBR2, KRT8P32, RP11-6K23.1, FGL2, RP11-178L8.1, HTR6, PTPRH, CA9, RET, PAICSP6, RP11-107C16.2,
RP11-10A14.8, RP11-232A1.2, IGKV1D-37, MTCO1P7, SLC9B1P1, TRAV15, DUX4L32, TREM1, AC073464.7, RP11-155G14.5, EEF1A2, RP11-249L12.1, IGSF9B, KRT24, SEMG1, CYP1D1P, RP3-344J20.1, AC093166.3, TSKS, DHRS9, OR1J4, VN1R42P, IGLON5, RP11-23J9.3, HMGCLL1,
CREG2, OSTF1P1, ENKUR, CD300C, ZPLD1, AC140725.7, CPA6, NDRG1, OFD1P5Y, APOA4, TOMM20P4, RP11-573G6.2, SNRPEP9, TPD52, AKR1B10P1, CXCL1P1, DAZ1, RP11-163O19.11, SPANXN2, HILPDA, EFNA3, ZP1, SLC6A4, FRG2HP, NEUROD4,
RP11-335E14.1, RAB40C, NTF4, ERO1A, GPI, HSD3B7, DLK1, ANPEP, CTB-60B18.17, TPBGL, OR7E66P, IL13RA2, C2orf72, NMNAT2, PKP3, TUBGCP5, SLCO4A1, CDA, GRB14, PODXL, RPL17P50, MRPL53P1, RP6-186E3.1, PFKFB3, RIMKLA,
NTS, RP11-679I18.4, MMP19, SYTL3, HLA-J, GPER1, F3, OR4G1P, RPL7AP14, PCOLCE2, PLA2G2A, TAF9B, AC053503.2, SNRPEP10, RP11-419L20.2, CENPIP1, N4BP3, PLAT, MMP10, ATP1A3, AKR7A3, ADRA2B, TEK, CGB3, STK35,
OR4D6, ATG9B, AC008264.4, MTND1P32, ENO2, TIMP3, KRT18P56, SLC2A5, ALK, ALDH3B2, LINC03040, RP1-229K20.5, PDE4C, ZNF395, APLN, LRRC8C, DLX3, KRT33B, NDNF, RALGDS, PPP1R14C, CTB-60B18.6, MUC13, ESR2, CLDN14,
RP11-707E21.1, COXFA4L2, PGF, BMP10, CD55, ZBTB8OSP1, MRPL49P1, ACOT11, DNASE1L3, CTD-2345H1.1, IFNA10, IGKV2OR22-3, MYCLP1, NMD3P2, OR5M7P, RP1-274L7.3, RP11-56P9.6, RP11-744J10.2, RP11-747I9.1, SLAMF6P1, SLC25A5P4, OR1G1, RP11-795A2.3, OR2T1, USP17L16P,
AC007322.3, AC010086.5, AC140725.8, ARL2BPP3, CDY3P, CH507-254M2.6, COX5BP8, CTB-179I1.2, CTC-457E21.10, CTD-2272G21.3, DEFB126, FABP5P4, FMO10P, GU182343.7, H2AC2P, IGHV3OR16-9, IGLV2-14, KRTAP10-3, MRPS33P4, MT4, MTCO3P28, MTND1P22, MTND6P10, NDUFA5P10, OFD1P10Y
